Organism: Rattus norvegicus
Source: miEAA, GO Annotations indirect mature

microRNAs (2):
rno-miR-21-5p, rno-miR-499-5p

microRNA set: negative regulation of JUN kinase activity (GO:0043508)
